insulin catabolic process
Rattus norvegicus, Gene Ontology annotations

The chemical reactions and pathways resulting in the breakdown of insulin.

Identifier: GO:1901143
Synonyms: insulin breakdown; insulin catabolism; insulin degradation
Parent terms: is a protein catabolic process; is a insulin metabolic process
Aspect: biological process
Evidence codes: IBA biological aspect of ancestor; IEA electronic annotation; IMP mutant phenotype; ISO sequence orthology; ISS sequence or structural similarity

Genes annotated directly (4):
- Ceacam1 (CEA cell adhesion molecule 1): involved in, IMP PMID:11850617; ISS; ISO
- Cela2a (chymotrypsin like elastase 2A): involved in, ISS; IBA; ISO
- Ctsd (cathepsin D): involved in, ISO
- Ide (insulin degrading enzyme): involved in, ISS; IBA; IEA; ISO
